# Congenital cytomegalovirus

Organism: Homo sapiens
Source: Enrichr library Rare Diseases GeneRIF ARCHS4 Predictions
Set type: genes associated with a disease
Resource: https://www.ncbi.nlm.nih.gov/gene/about-generif

Genes (200):
TOM1, WAS, CCRL2, CYTH1, TNFRSF1B, MAN2B1, PARP12, ZNFX1, PTAFR, GRN, IL1RN, IER3, LILRA6, PTGS2, IFIH1, LCP2, EFHD2, EMILIN2, LGALS9, TLR8, PIK3R5, TRIP10, STAT6, LIMK2, CCL3,
HLA-B, MSC, RAB7B, FOSL2, SLAMF7, SERPINB2, THEMIS2, SLC15A3, LILRB3, IL1B, UNC93B1, LILRB2, CXCL3, CD68, KDM6B, SQOR, IL4R, ELF4, C5AR1, ADGRE2, IRF1, GMIP, NFAM1, NCF2, CYTH4,
HCAR2, OSCAR, TICAM1, ARRB2, SOCS1, CXCL8, ARHGAP27, CSF2RB, FCGRT, PML, ADORA2A, ICAM1, AOAH, SMAP2, NCF1C, HCLS1, LITAF, MAP2K3, IL27, IRF7, DDX60L, NADK, PRKCD, TNF, CD274,
MMP19, AMPD3, SOD2, NOD2, IFIT3, TMEM127, CTSZ, MGAT1, TNFAIP2, ADAM8, CCR5, C3AR1, SPHK1, GPSM3, CHST15, HELZ2, GNAI2, ARAP1, CTSS, NFKBIE, MOB3C, ELL, LRP10, TYROBP, PLEKHO1,
TYMP, LAPTM5, NFKB2, PIK3AP1, RNF19B, ZC3H12A, NCF1, METRNL, IRAK2, MX2, STX11, MAPKAPK2, LAMP1, CCL3L3, CCR1, BCL3, NCF1B, DRAM1, RHOG, NAMPT, RELB, N4BP1, LILRB1, GBP2, RIPK1,
SPSB1, CLEC4E, CEBPB, VAV1, MYO1F, TNIP1, TAP1, PILRA, CD40, ACOD1, HCK, SIRPA, AQP9, PARP10, TCIRG1, LACTB, OASL, TLR2, ZDHHC18, GPR132, TRAF1, PIM3, B4GALT5, SECTM1, IFNGR2,
RAB35, NINJ1, RASSF5, GRAMD1A, LYN, DHX58, SLC43A2, TRIM25, PPP1R18, EHD1, IGF2R, IL10RA, NFKB1, CMPK2, IFIT2, PLEKHO2, FMNL1, RSAD2, SLC2A6, PFKFB3, SIGLEC9, NIPAL4, CD4, PTPN1, SOCS3,
HLA-A, ITGAX, TNFRSF14, OAS2, APOBR, TNFAIP8, STK40, PLAUR, NPL, MYO9B, FGR, LILRB4, VASP, ACSL1, SPI1, SRC, PSAP, EHBP1L1, CASP5, GPR84, ISG20, AP5B1, SBNO2, SIGLEC1, OGFR
